Organism: Caenorhabditis elegans
Source: WormEnrichr library GO Biological Process AutoRIF Predicted zscore
Set type: genes predicted for the term from their co-expression with genes already linked to it

Genes (200):
abts-3 acr-12 acr-2 acy-2 aex-3 amt-3 apt-9 arcp-1 C03H5.6 C26D10.6 cab-1 cah-6 ccb-1 cdka-1 ceh-24 cest-19 cha-1 cho-1 ckr-1 ckr-2 clh-2 clip-1 cpna-5 crf-1 cwp-5
daf-37 daf-5 dgk-1 dgk-3 dgk-5 DH11.5 dmsr-8 dop-2 dop-3 dop-5 drn-1 dyn-1 eat-4 egl-2 egl-21 egl-36 egl-8 exp-2 F10E7.9 F19C6.3 F20A1.4 F21D12.3 F25E5.16 F28E10.1 F32B5.7
F54C9.7 F54G2.1 F57C7.4 flp-1 flp-9 fmil-1 frm-8 frpr-9 gar-1 gar-2 gbb-1 gbb-2 glc-3 glr-3 gpcp-1 gpr-158 H10E21.5 H11E01.3 ida-1 ilcr-1 jip-1 jnk-1 K02F2.5 K09E4.4 kcc-2
kcnl-1 kcnl-3 kin-1 klp-4 kvs-2 kvs-3 lev-10 lgc-38 lgc-39 lgc-46 lgc-56 lgc-58 lge-1 lim-4 lim-9 lron-14 lron-5 lron-6 madd-4 marc-5 mec-1 mec-18 mec-4 mec-7 mec-9
mfsd-6 mgl-3 mpz-1 nanp-1 nca-2 ncx-4 nep-11 nlp-14 nlp-99 npr-10 npr-16 npr-18 npr-2 npr-29 npr-7 nrsn-1 nrx-1 nssp-70 pde-1 pde-4 pdf-1 pdfr-1 pgal-1 pghm-1 pitp-1
plc-1 pll-1 prhg-1 ptl-1 ptp-3 qui-1 R02D5.6 rab-3 rbf-1 rga-6 rgs-6 rhgf-1 rimb-1 rpy-1 sbt-1 scd-2 seb-3 shl-1 sipa-1 slo-1 slo-2 snet-1 snt-4 snt-7 sol-1
srsy-2 sul-2 syd-1 T06G6.3 T12A7.2 T13A10.2 T27A10.2 T28D6.5 tag-180 tax-6 tbc-8 tmem-132 tom-1 tpa-1 trk-1 trp-2 twk-17 twk-2 twk-43 tyra-3 ubc-17 unc-1 unc-10 unc-103 unc-104
unc-13 unc-14 unc-16 unc-17 unc-18 unc-2 unc-25 unc-41 unc-46 unc-58 unc-7 unc-79 unc-80 unc-9 VM106R.1 W05F2.7 W05H12.1 Y106G6G.2 Y119C1B.3 Y54G2A.26 Y73F8A.5 ZC443.4 ZC581.9 ZK265.7 ZK721.3

Gene list: alpha-amino acid catabolic process (GO:1901606)
